Organism: Rattus norvegicus
Source: Alliance of Genome Resources disease annotations
Evidence codes: IEA electronic annotation

Associated genes (1):
- Rlim (ring finger protein, LIM domain interacting): implicated via orthology, IEA based on RLIM (Hsa)

Disease: Tonne-Kalscheuer syndrome
A syndromic X-linked intellectual disability characterized by global developmental delay, impaired intellectual development, speech delay, and behavioral abnormalities in most patients and variable congenital anomalies in some patients that has material basis in mutation in the RLIM gene on chromosome Xq13.2.
Identifier: DOID:0112042
Synonyms: intellectual developmental disorder with or without hand and foot anomalies, genital anomalies, or congenital diaphragmatic hernia; INTELLECTUAL DISABILITY, X-LINKED 61; MRX61; RLIM-related syndromic intellectual disability; TOKAS; X-linked mental retardation 61
Parent terms: is a syndromic X-linked intellectual disability
